Organism: Homo sapiens
Source: Alliance of Genome Resources disease annotations
Evidence codes: IAGP association of genotype and phenotype; IEA electronic annotation; IEP expression pattern

Associated genes (6):
- SCN5A (sodium voltage-gated channel alpha subunit 5): implicated, IAGP
- SLC6A4 (solute carrier family 6 member 4): implicated via orthology, IEA based on Slc6a4 (Mmu)
- SNTA1 (syntrophin alpha 1): implicated, IAGP PMID:20009079
- TSPYL1 (TSPY like 1): implicated, IAGP PMID:15273283; IAGP
- VEGFA (vascular endothelial growth factor A): marker, IEP PMID:12563064
- VHL (von Hippel-Lindau tumor suppressor): implicated via orthology, IEA based on Vhl (Mmu)

Disease: sudden infant death syndrome
A syndrome that is characterized by the sudden death of an infant that is not predicted by medical history and remains unexplained after a thorough forensic autopsy and detailed death scene investigation.
Identifier: DOID:9007
Synonyms: cot death; cot deaths; crib death; SID; SIDS; sudden death of nonspecific cause in infancy
Parent terms: is a syndrome; is a Infant Death; is a Sudden Death
